# anterior lateral line placode

Organism: Danio rerio
Source: Alliance of Genome Resources curated wild-type expression
Aspect: zebrafish anatomy

Dorsolateral placode that gives rise to the anterior lateral line.

Genes expressed here (23):
- atp1b3a (ATPase Na+/K+ transporting subunit beta 3a): (Segmentation:10-13 somites, RNA in situ) PMID:8951667
- cdh10a (cadherin 10, type 2a (T2-cadherin)): (Segmentation:14-19 somites, RNA in situ) PMID:16488669
- cdh6 (cadherin 6): (Segmentation:14-19 somites, RNA in situ) PMID:21584906; (Segmentation:14-19 somites, RNA in situ) PMID:16488669; 1 more
- chga (chromogranin A): (Segmentation:14-19 somites, RNA in situ) PMID:18586978; (Segmentation:20-25 somites, RNA in situ) PMID:18586978; 2 more
- cldn7b (claudin 7b): (Pharyngula:Prim-5, RNA in situ) PMID:28834538
- dachb (dachshund b): (Segmentation:14-19 somites, RNA in situ) PMID:11850192
- epcam (epithelial cell adhesion molecule): (Segmentation:26+ somites, RNA in situ) PMID:16552761
- eya1 (EYA transcriptional coactivator and phosphatase 1): (Segmentation:14-19 somites, RNA in situ) PMID:12070088
- fgf10a (fibroblast growth factor 10a): (Segmentation:20-25 somites, RNA in situ) PMID:24358375; (Segmentation:14-19 somites, RNA in situ) PMID:24358375
- hmx1 (H6 family homeobox 1): (Segmentation:20-25 somites, RNA in situ) PMID:33077489
- hmx2 (H6 family homeobox 2): (Pharyngula:Prim-5, RNA in situ) PMID:20043901
- hmx3a (H6 family homeobox 3a): (Segmentation:20-25 somites, RNA in situ) PMID:11025218; (Segmentation:20-25 somites, RNA in situ) PMID:20043901; 2 more
- hmx4 (H6 family homeobox 4): (Segmentation:20-25 somites, RNA in situ) PMID:33077489
- irx1b (iroquois homeobox 1b): (Segmentation:14-19 somites, RNA in situ) PMID:16217788
- irx4b (iroquois homeobox 4b): (Segmentation:20-25 somites, RNA in situ) PMID:16217788
- myo1b (myosin IB): (Segmentation:14-19 somites, RNA in situ) PMID:18078791
- myo5aa (myosin VAa): (Segmentation:14-19 somites, RNA in situ) PMID:18078791
- ndrg4 (NDRG family member 4): (Segmentation:26+ somites, RNA in situ) PMID:18407257
- neurod1 (neuronal differentiation 1): (Pharyngula:Prim-5, RNA in situ) PMID:18158147; (Segmentation:10-13 somites, RNA in situ) PMID:24677486; 1 more
- neurog1 (neurogenin 1): (Pharyngula:Prim-5, RNA in situ) PMID:18572157
- ptmaa (prothymosin alpha a): (Segmentation:20-25 somites, RNA in situ) PMID:18351673; (Pharyngula:Prim-5, RNA in situ) PMID:18351673
- ptmab (prothymosin alpha b): (Segmentation:20-25 somites, RNA in situ) PMID:18351673; (Pharyngula:Prim-5, RNA in situ) PMID:18351673
- tbx2b (T-box transcription factor 2b): (Segmentation:14-19 somites, RNA in situ) PMID:10664151

Identifier: ZFA:0001316
Synonyms: anterior lateral line placodes
Parent terms: is a dorsolateral placode; part of anterior lateral line system
